PC(20:1(11Z)/14:1(9Z))
Homo sapiens, Harmonizome dataset HMDB Metabolites of Enzymes

Link: http://www.hmdb.ca/metabolites/HMDB08296
Set type: metabolite
Association: protein-metabolite associations by manual literature curation
Measurement: association by literature curation

Genes (77):
- ABCB4 (ATP binding cassette subfamily B member 4)
- APOA5 (apolipoprotein A5)
- ARFGAP1 (ARF GTPase activating protein 1)
- ATP10A (ATPase phospholipid transporting 10A (putative))
- ATP10B (ATPase phospholipid transporting 10B (putative))
- ATP10D (ATPase phospholipid transporting 10D (putative))
- ATP11A (ATPase phospholipid transporting 11A)
- ATP11B (ATPase phospholipid transporting 11B (putative))
- ATP11C (ATPase phospholipid transporting 11C (ATP11C blood group))
- ATP8A1 (ATPase phospholipid transporting 8A1)
- ATP8A2 (ATPase phospholipid transporting 8A2)
- ATP8B1 (ATPase phospholipid transporting 8B1)
- ATP8B2 (ATPase phospholipid transporting 8B2)
- ATP8B3 (ATPase phospholipid transporting 8B3)
- ATP8B4 (ATPase phospholipid transporting 8B4 (putative))
- ATP9A (ATPase phospholipid transporting 9A)
- BDH1 (3-hydroxybutyrate dehydrogenase 1)
- CEPT1 (choline/ethanolamine phosphotransferase 1)
- CHKA (choline kinase alpha)
- CHPT1 (choline phosphotransferase 1)
- CLC (Charcot-Leyden crystal galectin)
- LCAT (lecithin-cholesterol acyltransferase)
- LPCAT1 (lysophosphatidylcholine acyltransferase 1)
- LPCAT2 (lysophosphatidylcholine acyltransferase 2)
- LPCAT3 (lysophosphatidylcholine acyltransferase 3)
- LRAT (lecithin retinol acyltransferase)
- LYPLA1 (lysophospholipase 1)
- LYPLA2 (lysophospholipase 2)
- MOGAT2 (monoacylglycerol O-acyltransferase 2)
- PCTP (phosphatidylcholine transfer protein)
- PCYT1A (phosphate cytidylyltransferase 1A, choline)
- PCYT1B (phosphate cytidylyltransferase 1B, choline)
- PEBP1 (phosphatidylethanolamine binding protein 1)
- PEBP4 (phosphatidylethanolamine binding protein 4)
- PEMT (phosphatidylethanolamine N-methyltransferase)
- PITPNA (phosphatidylinositol transfer protein alpha)
- PITPNB (phosphatidylinositol transfer protein beta)
- PITPNM1 (phosphatidylinositol transfer protein membrane associated 1)
- PITPNM2 (phosphatidylinositol transfer protein membrane associated 2)
- PITPNM3 (PITPNM family member 3)
- PLA2G10 (phospholipase A2 group X)
- PLA2G12A (phospholipase A2 group XIIA)
- PLA2G12B (phospholipase A2 group XIIB)
- PLA2G15 (phospholipase A2 group XV)
- PLA2G1B (phospholipase A2 group IB)
- PLA2G2A (phospholipase A2 group IIA)
- PLA2G2C (phospholipase A2 group IIC)
- PLA2G2D (phospholipase A2 group IID)
- PLA2G2E (phospholipase A2 group IIE)
- PLA2G2F (phospholipase A2 group IIF)
- PLA2G3 (phospholipase A2 group III)
- PLA2G4A (phospholipase A2 group IVA)
- PLA2G4B (phospholipase A2 group IVB)
- PLA2G4C (phospholipase A2 group IVC)
- PLA2G4D (phospholipase A2 group IVD)
- PLA2G4E (phospholipase A2 group IVE)
- PLA2G4F (phospholipase A2 group IVF)
- PLA2G5 (phospholipase A2 group V)
- PLA2G6 (phospholipase A2 group VI)
- PLB1 (phospholipase B1)
- PLCD3 (phospholipase C delta 3)
- PLD1 (phospholipase D1)
- PLD2 (phospholipase D2)
- PLD3 (phospholipase D family member 3)
- PLD4 (phospholipase D family member 4)
- PLD6 (phospholipase D family member 6)
- PLSCR1 (phospholipid scramblase 1)
- PLSCR2 (phospholipid scramblase 2)
- PLSCR3 (phospholipid scramblase 3)
- PLSCR4 (phospholipid scramblase 4)
- PLSCR5 (phospholipid scramblase family member 5)
- PLTP (phospholipid transfer protein)
- PNPLA6 (patatin like domain 6, lysophospholipase)
- PTDSS1 (phosphatidylserine synthase 1)
- SCGB1A1 (secretoglobin family 1A member 1)
- SGMS1 (sphingomyelin synthase 1)
- SGMS2 (sphingomyelin synthase 2)
